Gene set: PMC11373733-ABR-13-34_Suppl1.pdf-307-ZNF428_ZNF428
Species: Homo sapiens
Database: Harmonizome dataset Rummagene Transcription Factor Associations 2026
Study: PMC11373733
Set type: transcription factor
Association: gene-transcription factor associations from automated text-mining of biomedical literature
Measurement: association by text-mining

Genes (32):
- AGAP9 (ArfGAP with GTPase domain, ankyrin repeat and PH domain 9)
- DDX28 (DEAD-box helicase 28)
- FHIP2B (FHF complex subunit HOOK interacting protein 2B)
- GTF2B (general transcription factor IIB)
- GTF2F2 (general transcription factor IIF subunit 2)
- HINT1 (histidine triad nucleotide binding protein 1)
- KRABD5 (KRAB domain containing 5)
- KRTCAP2 (keratinocyte associated protein 2)
- MAPKAPK5 (MAPK activated protein kinase 5)
- METTL4 (methyltransferase 4, N6-adenosine)
- MMACHC (metabolism of cobalamin associated C)
- MRPL38 (mitochondrial ribosomal protein L38)
- MTO1 (mitochondrial tRNA translation optimization 1)
- NIPSNAP3B (nipsnap homolog 3B)
- NSFL1C (NSFL1 cofactor)
- NUCLEOLIN (nucleolin multifunctional protein)
- NUFIP1 (nuclear FMR1 interacting protein 1)
- PIGG (phosphatidylinositol glycan anchor biosynthesis class G (EMM blood group))
- POLR1E (RNA polymerase I subunit E)
- RNFT1 (ring finger protein, transmembrane 1)
- RPL13 (ribosomal protein L13)
- RPS24 (ribosomal protein S24)
- RPS6KB2 (ribosomal protein S6 kinase B2)
- RTTN (rotatin)
- SAMD1 (sterile alpha motif domain containing 1)
- SF3B5 (splicing factor 3b subunit 5)
- TOMM5 (translocase of outer mitochondrial membrane 5)
- TRMT10B (tRNA methyltransferase 10B)
- UBAC1 (UBA domain containing 1)
- ZBTB49 (zinc finger and BTB domain containing 49)
- ZCCHC10 (zinc finger CCHC-type containing 10)
- ZNF786 (zinc finger protein 786)
